# NR2E1 (nuclear receptor subfamily 2 group E member 1)

Organism: Homo sapiens
Source: ChEA3 tissue library, colon
Content: genes co-expressed with the factor in samples of this tissue

Co-expressed genes (300):
C20orf141, OR5AU1, RP11-112L18.1, OR51D1, OR2L2, OR7E1P, MTND5P29, MTCO2P7, ANKRD66, MTND5P3, GPX6, SRMP1, OR1D3P, OR6D1P, OR56A3, RP3-393P12.1, OR2L8, SMR3A, RP11-15J23.1, OR7E23P, KIR3DL1, NEK4P1, FGFR3P5, RP11-212J19.1, OR10C1,
MTND1P30, KPRP, OR51F2, STARP1, GLUD1P9, XXBAC-BPG16N22.5, RP11-928F19.3, RNASE13, RCC2P7, MAGEC3, MTND1P24, MTCO3P4, KRT82, DCAF8L1, KRT77, AC011999.1, CELA2B, OR10J2P, RP11-404F10.6, CTC-327F10.1, KCTD9P1, MTATP6P4, MTND4P14, OR2AT2P, RP11-326I11.1,
RP11-332E19.1, FOXI2, OR2L5, RP11-56P9.8, RP11-87O11.1, SPPL2C, DDX6P1, FAM8A6P, ITIH6, PRAMEF9, CD207, MTND5P23, C10orf71, POM121L10P, B3GALNT2P1, U82671.8, RP4-810F7.1, OR8B3, RP11-147B8.4, OR5B17, IGFN1, RP13-228J13.8, CCKBR, POM121L6P, OR51P1P,
VN1R21P, OR52E6, HLA-DRB8, PRR30, AC091813.2, RBPJP2, SIRPAP1, RP11-356M17.1, NEFHP1, FLT3, OR7E110P, OR8B2, KRTAP29-1, FXYD6P3, OR52J1P, CNGA4, CST9LP1, USP17L6P, TARDBPP1, CCDC185, CLEC4F, RP11-769N21.2, AC139712.2, OR8U3, OR7E129P,
RP1-3E10.2, SCN4B, OR5M5P, MTCO2P18, CTD-2132H18.5, HLA-DQB2, OR52N1, RPL32P1, OR2T2, MTCO2P23, CYP2F1, OR7E136P, OR2L6P, GAPDHP53, RP11-728D14.6, MTND2P24, CICP11, RP11-335L23.2, USP17L15, MUC15, OR2T7, FCGR2C, USP17L9P, SPRR2G, IGHEP2,
RP11-483E23.2, CYP11A1, FAM180B, ZNF366, DNM1P31, RP11-404O13.4, OR8B1P, LY9, RP11-1109M24.13, C10orf53, XXBAC-BPG118E17.10, RP11-22N12.2, CD1E, OR6C68, OR11H5P, MTCO3P7, NUCLEOLINP2, ENPP7P5, RP11-462H3.2, OR7E94P, OR4F8P, RP11-492M19.3, OR7E100P, C17orf107, SIGLEC30P,
FKBP4P2, CTD-2355J17.2, AC011998.2, FCER1A, EGR2, CCL22, RCVRN, CTB-52I2.3, SSX5, RPEP6, EIF4E1B, ST18, MTND5P27, KRTAP4-2, AC103563.3, HLA-DRB9, OR12D1, MTCO3P18, CIITA, AC009299.4, ADGRE4P, RP11-460E7.8, FAT2, NR4A3, MTND5P35,
ANKRD34C, QRSL1P3, GDF2, OR1S2, ACTR3BP3, TTLL9, RP11-323A7.1, RP11-253I19.4, SPC25, MOSPD2, MTCO3P9, ARL4C, LPAL2, POM121L2, ZNF319, DCDC1, PRAMEF18, RP11-321E2.2, GPR183, RP11-12A20.7, MTCO3P17, RP11-740C1.2, OR4A14P, DNM1P34, AC018717.2,
OR52B6, OR7E83P, YRDCP1, CD101, TVP23A, MTCO1P1, IL1A, TRBVB, CYP2A7P1, MTATP6P22, RTL9, MTND1P36, OR5AS1, GLYCAM1, RP11-989E6.11, TCP10L3, LRRC18, RP11-447H19.3, RP11-153M7.1, GALNT9, HNRNPDP1, PHEX, MRPL37P1, RP11-140K17.2, LINGO4,
HERC2P5, TTYH2, HERC2P8, RP11-74M13.6, SLCO1A2, FGD2, CDKL5, UPB1, GM2A, CTSLP4, HLA-DRB7, IDO2, RP11-823P9.3, GFPT2, OR2W1, NPBWR1, IFNL2, RPL30P6, MTRNR2L11, INPP5F, RP11-153M7.3, MTND5P7, GRK3, HLA-DOA, RP11-359P18.6,
RP5-860F19.8, MAGEA5P, MTND4P10, AC008565.1, OR7E160P, GOLGA8S, DRAXINP1, NR4A2, SIM1, C4orf36, PHACTR1, OR5AP2, XKR9, CCT6B, GABRP, MTCO3P31, RP11-361A21.3, MAGEA4, RPS23P8, OR5B2, TASL, SPATA31D2P, RP11-136H13.2, MC2R, ICOSLG,
PIK3R6, SNCB, PRAMEF15, MTND4LP14, GSG1, CYSLTR2, HMX1, CCDC88A, OR7L1P, EBLN2, LYPLA2P3, KLHL6, ELMO1, OR7E62P, GARS1P1, BEST1, GNRHR2, PHACTR2P1, KLHL33, PLSCR2, SLC9A4, RP5-905H7.7, BP-2168N6.1, IGHV3-29, OR4A41P
